# inflammatory response to antigenic stimulus

Organism: Homo sapiens
Source: Gene Ontology annotations
Aspect: biological process
Evidence codes: IDA direct assay; IEA electronic annotation; IEP expression pattern; ISS sequence or structural similarity

An inflammatory response to an antigenic stimulus, which can be include any number of T cell or B cell epitopes.

Genes annotated directly (8):
- HMGB2 (high mobility group box 2): involved in, ISS; IEA
- HMGB1 (high mobility group box 1): involved in, IEP PMID:19841752
- IL25 (interleukin 25): involved in, IEA
- KDM6B (lysine demethylase 6B): involved in, IEA
- IL2RA (interleukin 2 receptor subunit alpha): involved in, IEA
- PNMA1 (PNMA family member 1): involved in, IEA; ISS PMID:15201193
- HLA-DRB1 (major histocompatibility complex, class II, DR beta 1): involved in, IDA PMID:15795121
- CD68 (CD68 molecule): involved in, ISS (occurs in microglial cell)

Further genes annotated to more specific terms (17):
FCER1A, GATA3, FCGR1A, FCGR1BP, IGHG1, IGHE, FCGR2A, ORM2, TNF, ELANE, FCGR3B, NPFF, FCGR2B, CD6, FCGR2C, FCGR3A, ORM1

Identifier: GO:0002437
Parent terms: is a inflammatory response; is a immune response
Child terms with annotated genes: acute inflammatory response to antigenic stimulus (16); chronic inflammatory response to antigenic stimulus (1)
